# proximal/distal axis specification

Organism: Gallus gallus
Source: Gene Ontology annotations
Aspect: biological process
Evidence codes: IEA electronic annotation; ISS sequence or structural similarity

The establishment, maintenance and elaboration of the proximal/distal axis. The proximal/distal axis is defined by a line that runs from main body (proximal end) of an organism outward (distal end).

Genes annotated directly (1):
- SIX3 (SIX homeobox 3): involved in, IEA; ISS

Identifier: GO:0009946
Synonyms: proximodistal axis specification
Parent terms: is a axis specification; part of proximal/distal pattern formation
